# decreased protein phosphorylation during cellular response to methyl methanesulfonate

Organism: Schizosaccharomyces pombe
Source: PomBase single-locus phenotype annotations

A cellular process phenotype observed in the vegetative growth phase of the life cycle in which the phosphorylation of one or more specific proteins, or of specific protein sites, occurs to a lower extent than normal during a cellular response to methyl methanesulfonate.

Genes whose perturbation gives this phenotype (5):
- rad26 (ATR checkpoint kinase regulatory subunit Rad26): rad26-F18A-DEE15,24A-KK203,204AA (amino_acid_mutation, Not assayed or wild type, Western blot assay) PMID:41729970; rad26-F18A-DEE15,24A-KKRK203-206AAAA (amino_acid_mutation, Not assayed or wild type, Western blot assay) PMID:41729970; rad26-delta30-RK205,206AA (amino_acid_deletion_and_mutation, Not assayed or wild type, Western blot assay) PMID:41729970; 6 more
- rfc3 (DNA replication factor C complex subunit Rfc3): rfc3-1 (amino_acid_mutation, Not assayed or wild type, microscopy) PMID:10588638
- mcm4 (MCM DNA helicase complex subunit Mcm4): mcm4-tstd (fusion_or_chimera, Not assayed or wild type, Western blot assay) PMID:32341083
- gcn2 (eIF2 alpha kinase Gcn2): gcn2delta (deletion, Western blot assay) PMID:19033384
- mus81 (Holliday junction resolvase subunit Mus81): mus81delta (deletion, Western blot assay) PMID:32341083

Identifier: FYPO:0002993
Synonyms: decreased protein phosphorylation during cellular response to methyl methanesulfonate during vegetative growth; decreased protein phosphorylation during cellular response to methyl methanesulphonate; decreased protein phosphorylation during cellular response to MMS; reduced protein phosphorylation during cellular response to methyl methanesulfonate; reduced protein phosphorylation during cellular response to MMS
Parent terms: is a decreased protein phosphorylation during vegetative growth
